N4BP2L1
Homo sapiens, miEAA, NPInter precursor

microRNAs (3):
hsa-mir-194-2, hsa-mir-24-1, hsa-mir-6807
